Organism: Homo sapiens
Source: Enrichr library DisGeNET
Set type: genes associated with a disease
Resource: https://www.disgenet.org

Genes (106):
DOK7, SIN3A, PQBP1, SKI, SKIC3, TP63, NALCN, ZMPSTE24, MUSK, PIK3R2, PIEZO2, PAFAH1B1, ZBTB16, PIK3CA, TNNT3, CDK13, SON, GJA1, AUTS2, GABRD, CREBBP, YWHAE, LTBP3, CDC6, WNT3,
RECQL4, GMNN, AKT3, FERMT1, ATP6V0A2, CHST14, MAPRE2, PIGA, ITGA3, NONO, COL11A1, EIF4A3, MED12, HIVEP2, NFIX, GBA1, CCND2, OTX2, BMP2, TAF6, SH2B1, EP300, CCBE1, RAPSN, SEMA3E,
MYH3, PAX3, PTEN, NOTCH2, SP7, ZBTB20, FAM20C, CRLF1, RIPK4, LMNA, SATB2, KCNAB2, CDT1, TUBB, MECP2, DCPS, B3GAT3, DHCR24, CHD7, MAF, SPEG, AKT1, TBC1D20, COL11A2, ORC4,
B4GALT7, BRPF1, HSPG2, BPNT2, RERE, ALDH18A1, IARS2, POLD1, TRMT5, TPM2, GSC, COL2A1, FLNA, CHRNG, PTCH1, TXNL4A, MMP1, B3GALT6, CDC45, TNNI2, FBN1, ORC6, PRRX1, COL7A1, ORC1,
SMAD4, CHST3, SEPTIN9, CANT1, PRDM16, NFIA

Gene list: Microstomia
